# RNA strand annealing activity

Organism: Escherichia coli K-12
Source: Gene Ontology annotations
Aspect: molecular function
Evidence codes: IBA biological aspect of ancestor; IDA direct assay; IEA electronic annotation

An activity that facilitates the formation of a complementary double-stranded RNA molecule.

Genes annotated directly (3):
- deaD (ATP-dependent RNA helicase DeaD): enables, IDA PMID:23291905; IBA
- srmB (ATP-dependent RNA helicase SrmB): enables, IDA PMID:21378185
- proQ (RNA chaperone ProQ): enables, IDA PMID:21381725; IEA; IBA

Identifier: GO:0033592
Parent terms: is a single-stranded RNA binding; is a catalytic activity, acting on RNA; is a annealing activity
